protein phosphatase type 2A complex
Sus scrofa, Gene Ontology annotations

A protein complex that has protein serine/threonine phosphatase activity that is polycation-stimulated (PCS), being directly stimulated by protamine, polylysine, or histone H1; it constitutes a subclass of several enzymes activated by different histones and polylysine, and consists of catalytic, scaffolding, and regulatory subunits. The catalytic and scaffolding subunits form the core enzyme, and the holoenzyme also includes the regulatory subunit.

Identifier: GO:0000159
Synonyms: PP2A complex
Parent terms: is a protein serine/threonine phosphatase complex
Aspect: cellular component
Evidence codes: IBA biological aspect of ancestor; IEA electronic annotation; ISS sequence or structural similarity

Genes annotated directly (7):
- IER5 (immediate early response 5): colocalizes with, IEA
- PPP2R1B (protein phosphatase 2 scaffold subunit Abeta): part of, IBA
- PPP2R1A (protein phosphatase 2 scaffold subunit Aalpha): part of, IBA; IEA
- PTPA (protein phosphatase 2 phosphatase activator): part of, IBA
- PPP2R3A (protein phosphatase 2 regulatory subunit B''alpha): part of, IBA; IEA
- PPP2R3B (protein phosphatase 2 regulatory subunit B''beta): part of, IBA
- PPP2R2A (protein phosphatase 2 regulatory subunit Balpha): part of, IEA; ISS; IBA

Genes annotated directly: part of, IEA (4):
- PPP2CA (protein phosphatase 2 catalytic subunit alpha)
- NKD1 (NKD inhibitor of WNT signaling pathway 1)
- PPP2CB (protein phosphatase 2 catalytic subunit beta)
- PPP2R5E (protein phosphatase 2 regulatory subunit B'epsilon)

Genes annotated directly: part of, IEA; IBA (6):
PPP2R5B PPP2R5A PPP2R5C PPP2R2C PPP2R2B PPP2R5D
